Organism: Macaca fascicularis
Source: singleCellBase
Tissue: Retina

Markers, PMID 30712875 (9):
- NEFL (neurofilament light chain)
- NEFM (neurofilament medium chain)
- POU4F1 (POU class 4 homeobox 1)
- POU4F2 (POU class 4 homeobox 2)
- POU4F3 (POU class 4 homeobox 3)
- RBPMS (RNA binding protein, mRNA processing factor)
- SLC17A6 (solute carrier family 17 member 6)
- SNCG (synuclein gamma)
- THY1 (Thy-1 cell surface antigen)

Cell type: Ganglion cells, Retina
Subtypes: Retinal ganglion cells
Papers: Molecular Classification and Comparative Taxonomics of Foveal and Peripheral Cells in Primate Retina
